# regulation of phosphorylation (GO:0042325)

Organism: Drosophila melanogaster
Source: FlyEnrichr library GO Biological Process GeneRIF Predicted zscore
Set type: genes predicted for the term from their co-expression with genes already linked to it

Genes (24):
brat, Cap-H2, CtBP, DCP2, EcR, ed, emc, fs(1)h, jing, kug, kuz, Lam, PDZ-GEF, PlexB, pod1, Psi, pzg, sd, Src42A, tara, TBPH, Tollo, trn, Wnt5
